GO term: Roundabout binding
Species: Caenorhabditis elegans
Database: Gene Ontology annotations
Description: Binding to Roundabout (ROBO) receptor, a transmembrane receptor.
Identifier: GO:0048495
Parent terms: is a signaling receptor binding
Aspect: molecular function
Evidence codes: IBA biological aspect of ancestor

Genes annotated directly (1):
- slt-1 (Slit homolog 1 protein): enables, IBA
